Disease: familial cold autoinflammatory syndrome 3
Species: Homo sapiens
Database: Rat Genome Database disease ontology annotations
Description: A familial cold autoinflammatory syndrome characterized by autosomal dominant inheritance of development of cutaneous urticaria, erythema and pruritus in response to cold exposure with. FCAS3 has material basis in heterozygous deletion within the PLCG2 gene on chromosome 16q.
Identifier: DOID:0090064
Synonyms: FACU; familial atypical cold urticaria; FCAS3; phospholipase C gamma 2-associated antibody deficiency and immune dysregulation; PLAID; PLCG2-associated antibody deficiency and immune dysregulation
Parent terms: is a autosomal dominant disease; is a familial cold autoinflammatory syndrome; is a urticaria
Evidence codes: IAGP association of genotype and phenotype

Genes annotated directly (1):
- PLCG2 (phospholipase C gamma 2): IAGP from ClinVar; IAGP from OMIM; IAGP from ClinVar PMID:16199547; 6 more
